# cerebrooculofacioskeletal syndrome 3

Organism: Drosophila melanogaster
Source: Alliance of Genome Resources disease annotations
Evidence codes: IEA electronic annotation

A cerebrooculofacioskeletal syndrome that has material basis in homozygous mutation in the ERCC5 gene on chromosome 13q33.

Associated genes (1):
- mus201 (mutagen-sensitive 201): implicated via orthology, IEA based on ERCC5 (Hsa)

Identifier: DOID:0080913
Synonyms: COFS3
Parent terms: is a cerebrooculofacioskeletal syndrome
